Transcription factor: ZMAT4 (zinc finger matrin-type 4)
Species: Homo sapiens
Database: ChEA3 tissue library, adipose
Content: genes co-expressed with the factor in samples of this tissue

Co-expressed genes (299):
KCTD16, HTR2A, FLG, BDNF, SNAPC1, CDC42EP3, GALNT7, FGF14, ATP10D, FBXL22, TMC3, AC093724.2, AMZ1, RP11-12A20.4, ATG101, LINC03124, GRAMD2B, DUXAP9, CHSY3, PMM2, SCN9A, BEND3P3, NBDY, MFAP3L, RP11-301M17.1,
LMO7DN, BICD1, EIF2AK3, FSIP1, AC012501.3, RP11-464D20.2, CSNK1G1, BMS1P22, TANGO6, TMEM231, RP11-145E5.5, MTHFD1L, MRPS31P4, U47924.6, AKAP17BP, HNRNPCP2, GARIN4, SYT16, MED6, CCDC181, CDH2, AC023908.1, CTTNBP2NL, HNRNPA1P68, CCPG1,
RPL23AP65, KCNJ13, ALX3, PDPK2P, FAM182B, KRT18P60, AC092798.2, RPL23AP53, LRRC37A15P, RP11-96L14.7, KLHL42, SLC25A24P1, GAD1, ZNF883, RP11-403F21.4, NBPF4, FUT4, DUXAP8, FAM86HP, RP11-307N16.6, HMGB1P21, LRRC74BNL, NPM1P26, TGFBR3L, CNIH2,
ARMH4, SYT13, SUGT1P3, RP11-74C1.2, BMS1P4, CCDC192, PTCHD3P1, RSU1P2, LYPD8, RP11-458D21.5, FER1L5, RP11-496I2.5, SLC22A4, GNRHR, RPL13AP7, H3-7, RP11-467J12.4, PRIM2, AC092835.2, MATN1, CDIPTOSP, SMURF2P1, RAB3A, RPL13AP6, RP11-211G3.2,
PTPN9, ODF2, CCDC150P1, BMS1P2, LA16C-60H5.7, RIOX1, BMS1, NBEAP3, HSD3B1, RPL23AP64, RSU1P3, TRPM5, HNRNPA1P7, ZCCHC18, AC130709.1, RP11-43F13.1, FAM91A1, KRT18P7, LHX2, RP11-146E13.5, RPSAP41, SLC6A17, RBFOX1, IQCH, KRT8P50,
BRD3OS, FAM25C, MEX3B, SRP54-AS1, LINC00674, PARG, RP11-697N18.3, CLDN14, SLC30A5, RRN3P2, AC007389.1, TUNAR, XX-FW81066F1.2, RP11-111F5.5, RNY4P13, THBS3, STPG4, RP11-23J9.6, DUSP19, KIF9, AC108938.5, RP11-100G15.12, ERICH6, RP11-55J15.2, MED27,
RP11-686G8.1, ENPP7P4, RAB40AL, TMF1, LAMP5, RFPL1, PARGP1, RP3-454G6.2, RP11-506B6.7, BMS1P17, OR2A4, SCAMP1, RP11-231C14.6, SVIL2P, ACBD3, HMGN2P35, RP11-848P1.9, RP13-210D15.9, RP11-346M5.1, PDXDC2P, ZNRF2P2, RTP1, EXO5, RP11-27I1.4, CSPG4P10,
SPNS1, ANKRD18CP, FSTL5, RP11-1223D19.1, ATE1OSP, DMBT1, RP4-614O4.11, ALDH3B1, RP11-727A23.1, YTHDF3, NR2E3, ZFP90, RP11-184J23.2, ANKFN1, CDH9, TSSK1B, IDI2, PPP1R2, CAMK2A, ALG10, CTD-2547E10.6, DDN, RPS10P14, UPK1A, RP11-343C2.9,
FAM86FP, RP11-741G21.1, OR51B5, OR2A1, LCT, RPL23AP34, KCNJ4, STRIP1, PYY, SRGAP2, RP11-478C6.2, GUSBP2, GJA9, RP11-98J23.2, EEF1DP7, PFN1P6, RP11-507M3.1, RP11-274B21.13, KDM8, IGSF5, ENPP7P1, CTNNA2, TMEM200C, GLYCAM1, KCNK4,
RP11-119D9.4, GLUD1P2, CEP164P1, TMEM247, GPR61, AC007272.3, ZBTB45P1, VMA12, TSPEAR, TPTE2P5, ALG1L2, SYNJ2BP-COX16, RPL23AP11, CYP4A27P, GNB5, OR52V1P, AC009120.3, RP11-529H20.3, H3P4, RP11-262H14.11, RP11-330M2.4, STAM, PPP1R2P4, ST13P10, KRT87P,
AC005779.2, TMEM102, PKD2L2, RP11-77K12.5, UBE2Q2P6, UBE2L2, RP11-1223D19.2, OR52H2P, RPL23AP51, CCDC196, RP11-508N22.9, AC004381.8, TRIM26BP, AP005242.1, LRRC7, CH17-270A2.2, RP11-404P21.9, PFN1P8, MIPEPP3, RP3-461F17.3, ALPP, MRPL35P3, RP11-206L10.8, DEFB109B, DPPA2P4,
CCL27, CTD-2666L21.1, OR7E47P, SPTLC1P1, CLVS2, FAM91A3P, SERTM2, MGAM2, GPR79P, PDE4DIPP4, RP11-23J9.7, CD99P1, RP11-425L10.1, RAET1G, RHOBTB2, HEXA, RP11-403I13.4, PTP4A1P6, OR6E1P, RP11-885B4.2, RPL13P6, RP5-1099D15.1, ZC3H12B, CTC-250P20.2
